determination of left/right asymmetry in diencephalon
Danio rerio, Gene Ontology annotations

The establishment of the diencephalon with respect to the left and right halves.

Identifier: GO:0035462
Parent terms: is a determination of left/right asymmetry in nervous system; part of diencephalon development
Aspect: biological process
Evidence codes: IMP mutant phenotype

Genes annotated directly (5):
- acvr1l (activin A receptor, type 1 like): acts upstream of or within, IMP PMID:21937597
- dand5 (DAN domain BMP antagonist family member 5): acts upstream of or within, IMP PMID:15084459
- pitx2 (paired-like homeodomain 2): acts upstream of or within, IMP PMID:24598158
- spaw (southpaw): acts upstream of or within, IMP PMID:12702646; IMP PMID:19363156; IMP PMID:24212328
- tbxta (T-box transcription factor Ta): acts upstream of or within, IMP PMID:19363156
